Transcription factor: BCL6 (BCL6 transcription repressor) (part 2 of 4)
Species: Homo sapiens
Database: TFLink, small- and large-scale evidence

Targets, continued:
EIF2AK3, EIF2AK4, EIF2B1, EIF2B2, EIF2B3, EIF2B4, EIF2B5, EIF2D, EIF2S1, EIF2S2, EIF2S3, EIF3A, EIF3B, EIF3D, EIF3E, EIF3F, EIF3G, EIF3H, EIF3I, EIF3J, EIF3K, EIF3L, EIF3M, EIF4A1, EIF4A2,
EIF4A3, EIF4B, EIF4E, EIF4E1B, EIF4E2, EIF4E3, EIF4EBP1, EIF4EBP2, EIF4EBP3, EIF4ENIF1, EIF4G1, EIF4G2, EIF4G3, EIF4H, EIF5, EIF5A, EIF5A2, EIF5B, EIF6, EIPR1, ELAC1, ELAC2, ELANE, ELAPOR1, ELAPOR2,
ELAVL1, ELAVL3, ELF1, ELF2, ELF4, ELFN2, ELK1, ELK3, ELK4, ELL, ELL2, ELL3, ELMO1, ELMO2, ELMO3, ELMOD2, ELMOD3, ELN, ELOA, ELOA2, ELOB, ELOC, ELOF1, ELOVL1, ELOVL2,
ELOVL3, ELOVL5, ELOVL6, ELOVL7, ELP1, ELP2, ELP3, ELP4, ELP5, ELP6, EMB, EMC1, EMC10, EMC2, EMC3, EMC4, EMC6, EMC7, EMC8, EMC9, EMD, EME1, EME2, EMG1, EMILIN2,
EML2, EML3, EML4, EML5, EML6, EMP1, EMP3, EMSY, EMX1, EN2, ENAH, ENC1, ENDOD1, ENDOG, ENDOU, ENDOV, ENGASE, ENHO, ENKD1, ENKUR, ENO1, ENO2, ENO3, ENO4, ENOPH1,
ENOSF1, ENOX2, ENPEP, ENPP1, ENPP2, ENPP3, ENPP4, ENPP5, ENPP7, ENSA, ENTPD2, ENTPD4, ENTPD5, ENTPD6, ENTPD7, ENTPD8, ENTR1, ENTREP3, ENY2, EOGT, EOLA1, EOLA2, EOMES, EP300, EP400,
EP400P1, EPAS1, EPB41, EPB41L2, EPB41L4A, EPB41L4B, EPB41L5, EPB42, EPC1, EPC2, EPCAM, EPDR1, EPG5, EPHA1, EPHA2, EPHA3, EPHA4, EPHB1, EPHB2, EPHB3, EPHB4, EPHB6, EPHX1, EPHX2, EPM2A,
EPM2AIP1, EPN1, EPN2, EPO, EPOR, EPPK1, EPRS1, EPS15, EPS15L1, EPS8, EPS8L2, EPSTI1, ERAL1, ERAP1, ERAP2, ERBB2, ERBB3, ERBIN, ERC1, ERCC1, ERCC2, ERCC3, ERCC4, ERCC5, ERCC6,
ERCC6L, ERCC6L2, ERCC8, EREG, ERF, ERFL, ERG28, ERGIC1, ERGIC2, ERH, ERI1, ERI2, ERI3, ERICH1, ERICH6, ERLEC1, ERLIN1, ERLIN2, ERMAP, ERMARD, ERMN, ERMP1, ERN1, ERN2, ERO1A,
ERO1B, ERP27, ERP29, ERP44, ERRFI1, ERV3-1, ERVK3-1, ESAM, ESCO1, ESCO2, ESD, ESF1, ESPL1, ESPN, ESPNL, ESR2, ESRP1, ESRP2, ESRRA, ESS2, ESYT1, ESYT2, ESYT3, ETAA1, ETF1,
ETFA, ETFB, ETFBKMT, ETFDH, ETFRF1, ETHE1, ETNK1, ETNK2, ETNPPL, ETS1, ETS2, ETV1, ETV2, ETV3, ETV4, ETV5, ETV6, ETV7, EVA1A, EVA1B, EVA1C, EVC, EVC2, EVI2A, EVI2B,
EVI5, EVI5L, EVL, EVPL, EVPLL, EVX1, EWSR1, EXD1, EXD2, EXD3, EXO1, EXO5, EXOC1, EXOC2, EXOC3, EXOC3L1, EXOC3L4, EXOC4, EXOC5, EXOC6, EXOC7, EXOC8, EXOG, EXOSC1, EXOSC10,
EXOSC2, EXOSC3, EXOSC4, EXOSC5, EXOSC6, EXOSC7, EXOSC8, EXOSC9, EXPH5, EXT1, EXT2, EXTL2, EXTL3, EYA2, EYA3, EZH1, EZH2, EZR, F10, F11, F11R, F12, F13A1, F13B, F2,
F2R, F2RL3, F5, F8, FA2H, FAABTP, FAAH, FAAH2, FAAP100, FAAP20, FAAP24, FABP1, FABP5, FADD, FADS1, FADS2, FADS3, FAF1, FAF2, FAH, FAHD1, FAHD2A, FAIM, FAM107B, FAM110A,
FAM110C, FAM111A, FAM111B, FAM114A2, FAM117A, FAM117B, FAM120A, FAM120AOS, FAM120B, FAM120C, FAM124A, FAM131A, FAM131C, FAM133A, FAM133B, FAM135A, FAM135B, FAM13A, FAM13B, FAM13C, FAM149A, FAM149B1, FAM151B, FAM156A, FAM161A,
FAM161B, FAM162A, FAM163B, FAM167A, FAM167B, FAM168A, FAM168B, FAM169A, FAM170B, FAM171A2, FAM171B, FAM174A, FAM174B, FAM174C, FAM177A1, FAM177B, FAM182B, FAM184A, FAM185A, FAM186A, FAM187A, FAM187B, FAM193A, FAM193B, FAM199X,
FAM204A, FAM20A, FAM20B, FAM20C, FAM216A, FAM217B, FAM218A, FAM219A, FAM219B, FAM220A, FAM221A, FAM221B, FAM222A, FAM222B, FAM227A, FAM227B, FAM228B, FAM229B, FAM234A, FAM234B, FAM237A, FAM241A, FAM241B, FAM24B, FAM32A,
FAM3A, FAM3B, FAM3C, FAM43A, FAM47E, FAM50A, FAM50B, FAM53A, FAM53B, FAM53C, FAM76A, FAM76B, FAM78A, FAM78B, FAM81A, FAM86C1P, FAM89A, FAM89B, FAM8A1, FAM91A1, FAM9B, FAM9C, FAN1, FANCA, FANCB,
FANCC, FANCD2, FANCD2OS, FANCE, FANCG, FANCI, FANCL, FANCM, FANK1, FAR1, FAR2, FARP1, FARP2, FARS2, FARSA, FARSB, FAS, FASLG, FASN, FASTK, FASTKD1, FASTKD2, FASTKD3, FASTKD4, FASTKD5,
FAT1, FAU, FAXC, FAXDC2, FBF1, FBH1, FBL, FBLIM1, FBLL1, FBLN1, FBLN7, FBN2, FBN3, FBP1, FBRS, FBRSL1, FBXL12, FBXL13, FBXL14, FBXL15, FBXL17, FBXL18, FBXL19, FBXL20, FBXL22,
FBXL3, FBXL4, FBXL5, FBXL6, FBXL8, FBXL9P, FBXO10, FBXO11, FBXO15, FBXO16, FBXO17, FBXO2, FBXO21, FBXO22, FBXO24, FBXO25, FBXO28, FBXO3, FBXO30, FBXO31, FBXO32, FBXO33, FBXO34, FBXO36, FBXO38,
FBXO4, FBXO40, FBXO41, FBXO42, FBXO43, FBXO44, FBXO45, FBXO46, FBXO47, FBXO48, FBXO5, FBXO6, FBXO7, FBXO8, FBXO9, FBXW11, FBXW2, FBXW4, FBXW5, FBXW7, FBXW8, FBXW9, FCER2, FCF1, FCGR1BP,
FCGR2A, FCGRT, FCHO1, FCHO2, FCHSD2, FCMR, FCN1, FCRL1, FCRL2, FCRL3, FCRL4, FCRL5, FCRL6, FCRLA, FCRLB, FCSK, FDFT1, FDPS, FDX1, FDX2, FDXACB1, FDXR, FECH, FEM1A, FEM1B,
FEN1, FER, FER1L6, FERMT1, FERMT3, FERRY3, FES, FEZF1, FFAR1, FFAR2, FGA, FGD2, FGD4, FGD6, FGF1, FGF11, FGF14, FGF18, FGF19, FGF20, FGF22, FGF7, FGF8, FGF9, FGFBP2,
FGFBP3, FGFR1, FGFR1OP2, FGFR2, FGFR4, FGFRL1, FGG, FGGY, FGL1, FGL2, FGR, FH, FHAD1, FHDC1, FHIP1A, FHIP1B, FHIP2A, FHIP2B, FHIT, FHL2, FHL3, FHOD1, FHOD3, FIBCD1, FIBP,
FICD, FIG4, FIGNL1, FILIP1L, FIMP1, FIP1L1, FIRRM, FIS1, FITM2, FIZ1, FJX1, FKBP10, FKBP11, FKBP14, FKBP15, FKBP1A, FKBP1B, FKBP2, FKBP3, FKBP4, FKBP5, FKBP7, FKBP8, FKBP9, FKBPL,
FKRP, FKSG59, FKTN, FLACC1, FLAD1, FLCN, FLI1, FLII, FLNA, FLNB, FLNC, FLOT1, FLOT2, FLT1, FLT3, FLT3LG, FLT4, FLVCR1, FLVCR2, FLYWCH1, FLYWCH2, FMC1, FMN1, FMNL1, FMNL2,
FMNL3, FMO1, FMO4, FMO5, FMR1, FN1, FN3K, FN3KRP, FNBP1, FNBP1L, FNBP4, FNDC1, FNDC10, FNDC11, FNDC3A, FNDC3B, FNDC5, FNDC8, FNIP1, FNIP2, FNTA, FNTB, FOCAD, FOLR2, FOLR3,
FOS, FOSB, FOSL1, FOSL2, FOXA1, FOXA2, FOXA3, FOXC1, FOXD1, FOXD3, FOXE1, FOXF1, FOXH1, FOXI3, FOXJ1, FOXJ2, FOXJ3, FOXK1, FOXK2, FOXL2, FOXL2NB, FOXM1, FOXN1, FOXN2, FOXN3,
FOXN4, FOXO1, FOXO3, FOXO4, FOXO6, FOXP1, FOXP2, FOXP4, FOXQ1, FOXRED1, FOXRED2, FOXS1, FPGS, FPGT, FPR1, FPR2, FRA10AC1, FRAS1, FRAT1, FRAT2, FREY1, FRG1, FRK, FRMD1, FRMD3,
FRMD5, FRMD6, FRMD8, FRMPD1, FRRS1, FRS2, FRS3, FRY, FRYL, FRZB, FSAF1, FSCN1, FSD1, FSD1L, FSD2, FSIP1, FSIP2, FST, FSTL3, FSTL5, FTCD, FTCDNL1, FTH1, FTL, FTO,
FTSJ1, FTSJ3, FUBP1, FUBP3, FUCA1, FUNDC1, FUNDC2, FUOM, FURIN, FUS, FUT4, FUT5, FUT6, FUT7, FUT8, FUZ, FXN, FXR1, FXR2, FXYD1, FXYD2, FXYD3, FXYD5, FXYD6, FXYD7,
FYB1, FYB2, FYCO1, FYN, FYRD1, FYTTD1, FZD1, FZD2, FZD3, FZD4, FZD5, FZD6, FZD7, FZD8, FZD9, FZR1, G0S2, G2E3, G3BP1, G3BP2, G6PC3, G6PD, GAA, GAB1, GAB2,
GABARAP, GABARAPL1, GABARAPL2, GABBR1, GABBR2, GABPA, GABPB1, GABPB2, GABRA6, GABRB2, GABRB3, GABRD, GABRE, GABRG3, GAD1, GADD45A, GADD45B, GADD45G, GADD45GIP1, GADL1, GAK, GAL3ST2, GAL3ST3, GAL3ST4, GALC,
GALE, GALK1, GALK2, GALM, GALNS, GALNT1, GALNT10, GALNT11, GALNT12, GALNT13, GALNT14, GALNT16, GALNT18, GALNT2, GALNT3, GALNT4, GALNT6, GALNT7, GALNTL6, GALR2, GALT, GAMT, GAN, GANAB, GANC,
GAPDH, GAPT, GAPVD1, GAR1, GAREM1, GAREM2, GARIN2, GARIN3, GARIN5A, GARNL3, GARRE1, GARS1, GART, GAS1, GAS2, GAS2L1, GAS2L3, GAS7, GAST, GATA1, GATA2, GATA3, GATA4, GATA6, GATAD1,
GATAD2A, GATAD2B, GATB, GATC, GATD1, GATM, GBA1, GBA2, GBF1, GBGT1, GBP4, GBP5, GBX2, GCA, GCAT, GCC1, GCC2, GCDH, GCFC2, GCH1, GCHFR, GCK, GCKR, GCLC, GCLM,
GCN1, GCNT1, GCNT2, GCNT3, GCSAM, GCSAML, GCSH, GDAP1, GDAP2, GDE1, GDF1, GDF11, GDF15, GDF5, GDF7, GDF9, GDI1, GDI2, GDNF, GDPD1, GDPD3, GDPD4, GDPD5, GDPGP1, GEM,
GEMIN2, GEMIN4, GEMIN5, GEMIN6, GEMIN7, GEMIN8, GEN1, GET1, GET3, GET4, GFER, GFI1, GFI1B, GFM1, GFM2, GFOD1, GFOD2, GFPT1, GFPT2, GFRA3, GFUS, GGA1, GGA2, GGA3, GGACT,
GGCT, GGCX, GGH, GGN, GGNBP2, GGPS1, GGT1, GGT2P, GGT6, GGT7, GH1, GH2, GHDC, GHITM, GHRHR, GHRL, GHSR, GID4, GID8, GIGYF1, GIGYF2, GIMAP1, GIMAP1-GIMAP5, GIMAP8, GIN1,
GINM1, GINS1, GINS2, GINS3, GINS4, GIPC1, GIPC2, GIPR, GIT1, GIT2, GJA3, GJA4, GJB1, GJB2, GJB6, GJB7, GJC1, GJC2, GJC3, GJD3, GK, GK5, GKAP1, GLA, GLB1,
GLB1L, GLCCI1, GLCE, GLDC, GLE1, GLG1, GLI1, GLI2, GLI4, GLIPR1, GLIPR1L1, GLIPR1L2, GLIPR2, GLIS1, GLIS2, GLIS3, GLMN, GLMP, GLO1, GLOD4, GLRA1, GLRA3, GLRX, GLRX2, GLRX3,
GLRX5, GLS, GLS2, GLT8D1, GLT8D2, GLTP, GLTPD2, GLUD1, GLUD2, GLUL, GLYATL1, GLYATL2, GLYCTK, GLYR1, GM2A, GMCL1, GMDS, GMEB1, GMEB2, GMFB, GMFG, GMIP, GMNC, GMNN, GMPPA,
GMPPB, GMPR, GMPR2, GMPS, GNA11, GNA12, GNA13, GNA15, GNAI2, GNAI3, GNAL, GNAO1, GNAQ, GNAS, GNAT1, GNAT2, GNAZ, GNB1, GNB1L, GNB2, GNB3, GNB4, GNB5, GNE, GNG10,
GNG2, GNG3, GNG4, GNG5, GNG7, GNG8, GNGT2, GNL1, GNL2, GNL3, GNL3L, GNMT, GNPAT, GNPDA1, GNPDA2, GNPNAT1, GNPTAB, GNPTG, GNS, GOLGA1, GOLGA2, GOLGA3, GOLGA4, GOLGA5, GOLGA6A,
GOLGA7, GOLGA8A, GOLGA8B, GOLGB1, GOLIM4, GOLM2, GOLPH3, GOLPH3L, GOLT1B, GON4L, GON7, GOPC, GORAB, GORASP1, GORASP2, GOSR1, GOSR2, GOT1, GOT1L1, GOT2, GP1BB, GP2, GP5, GP6, GP9,
GPAA1, GPALPP1, GPAM, GPANK1, GPAT3, GPAT4, GPATCH11, GPATCH2, GPATCH2L, GPATCH3, GPATCH4, GPATCH8, GPBAR1, GPBP1, GPBP1L1, GPC1, GPC2, GPC3, GPC4, GPC6, GPCPD1, GPD1, GPD1L, GPER1, GPHA2,
GPHN, GPHRA, GPHRB, GPI, GPKOW, GPLD1, GPM6A, GPM6B, GPN1, GPN2, GPN3, GPNMB, GPR101, GPR107, GPR108, GPR119, GPR132, GPR135, GPR137, GPR137B, GPR137C, GPR141, GPR146, GPR148, GPR15,
GPR150, GPR153, GPR155, GPR156, GPR157, GPR158, GPR160, GPR162, GPR17, GPR171, GPR174, GPR176, GPR18, GPR180, GPR183, GPR19, GPR21, GPR3, GPR33, GPR34, GPR35, GPR37, GPR39, GPR4, GPR6,
GPR61, GPR63, GPR65, GPR68, GPR82, GPR85, GPR88, GPRASP3, GPRC5A, GPRC5B, GPRC5C, GPRIN1, GPRIN3, GPS1, GPS2, GPSM1, GPSM2, GPSM3, GPT, GPT2, GPX1, GPX2, GPX3, GPX4, GPX5,
GPX7, GRAMD1A, GRAMD1B, GRAMD1C, GRAMD2B, GRAMD4, GRAP2, GRB2, GRB7, GREB1, GREB1L, GREP1, GRHL1, GRHL3, GRHPR, GRIA2, GRIA4, GRID1, GRIK3, GRIK4, GRIN1, GRIN2A, GRIN2C, GRIN3B, GRINA,
GRIP1, GRIPAP1, GRK1, GRK2, GRK3, GRK4, GRK5, GRK6, GRM1, GRM2, GRM8, GRN, GRPEL1, GRPEL2, GRPR, GRSF1, GRWD1, GSAP, GSDMA, GSDMB, GSDMD, GSDME, GSE1, GSG1L, GSK3A,
GSK3B, GSKIP, GSN, GSPT1, GSPT2, GSR, GSS, GSTA4, GSTCD, GSTK1, GSTM1, GSTM2, GSTM3, GSTM4, GSTO1, GSTO2, GSTP1, GSTZ1, GSX1, GSX2, GTF2A1, GTF2A2, GTF2B, GTF2E1, GTF2E2,
GTF2F2, GTF2H1, GTF2H2C, GTF2H3, GTF2H4, GTF2H5, GTF2I, GTF2IRD1, GTF2IRD2B, GTF3A, GTF3C1, GTF3C2, GTF3C3, GTF3C4, GTF3C5, GTF3C6, GTPBP1, GTPBP10, GTPBP2, GTPBP3, GTPBP4, GTPBP6, GTPBP8, GTSE1, GTSF1,
GTSF1L, GUCD1, GUCY1A2, GUCY2D, GUF1, GUK1, GUSB, GVQW3, GXYLT1, GXYLT2, GYG1, GYG2, GYPC, GYS1, GZF1, GZMA, GZMM, H1-0, H1-1, H1-10, H1-2, H1-3, H1-4, H1-5, H2AC11,
H2AC12, H2AC14, H2AC18, H2AC20, H2AC21, H2AC25, H2AC4, H2AC6, H2AC7, H2AJ, H2AX, H2AZ1, H2AZ2, H2BC11, H2BC12, H2BC13, H2BC14, H2BC15, H2BC17, H2BC18, H2BC21, H2BC26, H2BC3, H2BC4, H2BC5,
H2BC9, H3-3A, H3C1, H4C1, H6PD, HAAO, HABP4, HACD1, HACD2, HACD3, HACD4, HACE1, HACL1, HACL2, HADH, HADHA, HADHB, HAGH, HAGHL, HAL, HAMP, HAND1, HAND2, HAP1, HAPLN1,
HAPLN2, HAPLN3, HAPSTR1, HARBI1, HARS1, HARS2, HAS2, HAS3, HASPIN, HAT1, HAUS1, HAUS2, HAUS3, HAUS4, HAUS5, HAUS6, HAUS8, HAVCR1, HAVCR2, HAX1, HBEGF, HBP1, HBS1L, HCAR1, HCAR3,
HCCS, HCFC1, HCFC1R1, HCFC2, HCK, HCLS1, HCN2, HCN3, HCN4, HCRTR1, HCST, HDAC1, HDAC10, HDAC11, HDAC2, HDAC3, HDAC4, HDAC5, HDAC6, HDAC7, HDAC8, HDAC9, HDDC2, HDDC3, HDGF,
HDGFL2, HDGFL3, HDHD2, HDHD3, HDHD5, HDIP1, HDLBP, HEATR1, HEATR3, HEATR5A, HEATR5B, HEATR6, HEBP1, HEBP2, HECA, HECTD1, HECTD2, HECTD3, HECTD4, HECW2, HEG1, HELB, HELLS, HELQ, HELZ,
HELZ2, HEMGN, HEMK1, HEMK2, HENMT1, HERC1, HERC3, HERC4, HERC5, HERC6, HERPUD1, HERPUD2, HES1, HES2, HES3, HES4, HES6, HES7, HESX1, HEXA, HEXB, HEXD, HEXIM1, HEXIM2, HEY1,
HEY2, HEYL, HFE, HFM1, HGD, HGFAC, HGH1, HGS, HGSNAT, HHAT, HHATL, HHEX, HIBADH, HIBCH, HIC1, HID1, HIF1A, HIF1AN, HIGD1A, HIGD2A, HIGD2B, HIKESHI, HILPDA, HINFP, HINT1,
HINT2, HINT3, HIP1, HIPK1, HIPK2, HIPK3, HIRA, HIRIP3, HIVEP1, HIVEP2, HIVEP3, HJURP, HJV, HK1, HK2, HLA-C, HLA-DMA, HLA-DMB, HLA-DOB, HLA-DPA1, HLA-DPB1, HLA-DQA1, HLCS, HLF, HLTF,
HLX, HM13, HMBOX1, HMBS, HMCES, HMCN2, HMG20A, HMG20B, HMGA1, HMGB1, HMGB2, HMGCL, HMGCR, HMGCS1, HMGN1, HMGN2, HMGN3, HMGN4, HMGN5, HMGXB3, HMGXB4, HMMR, HMOX1, HMOX2, HMX2,
HMX3, HNF1A, HNF1B, HNF4G, HNMT, HNRNPA0, HNRNPA1, HNRNPA2B1, HNRNPA3, HNRNPAB, HNRNPC, HNRNPD, HNRNPDL, HNRNPF, HNRNPH1, HNRNPH2, HNRNPH3, HNRNPK, HNRNPL, HNRNPLL, HNRNPM, HNRNPR, HNRNPU, HNRNPUL1, HNRNPUL2,
HNRNPUL2-BSCL2, HOATZ, HOMER1, HOMER2, HOMER3, HOMEZ, HOOK1, HOOK2, HOOK3, HOPX, HORMAD2, HOXA1, HOXA10, HOXA11, HOXA13, HOXA2, HOXA4, HOXA5, HOXA6, HOXA7, HOXB5, HOXB6, HOXB7, HOXB9, HOXC10,
HOXC4, HOXC5, HOXC6, HOXC9, HOXD1, HOXD10, HOXD12, HOXD8, HP, HP1BP3, HPCAL1, HPCAL4, HPD, HPDL, HPF1, HPGD, HPN, HPR, HPS1, HPS3, HPS4, HPS5, HPS6, HPX, HRAS,
HRCT1, HRG, HRH1, HRH2, HRH3, HRK, HROB, HS1BP3, HS2ST1, HS3ST2, HS3ST3B1, HS6ST1, HS6ST3, HSBP1, HSBP1L1, HSCB, HSD11B1L, HSD11B2, HSD17B1, HSD17B10, HSD17B11, HSD17B12, HSD17B14, HSD17B2, HSD17B4,
HSD17B6, HSD17B8, HSD3B7, HSDL1, HSDL2, HSF1, HSF2, HSF2BP, HSF4, HSH2D, HSP90AA1, HSP90AB1, HSP90B1, HSPA12A, HSPA13, HSPA14, HSPA1A, HSPA1B, HSPA1L, HSPA2, HSPA4, HSPA4L, HSPA5, HSPA6, HSPA8,
HSPA9, HSPB1, HSPB6, HSPB9, HSPBAP1, HSPBP1, HSPD1, HSPE1, HSPE1-MOB4, HSPG2, HSPH1, HTATIP2, HTATSF1, HTD2, HTR1A, HTR1E, HTR3A, HTR3E, HTR5A, HTR7, HTRA1, HTRA2, HTRA4, HTT, HUNK,
HUS1, HUWE1, HVCN1, HYAL2, HYAL3, HYAL4, HYCC1, HYCC2, HYI, HYKK, HYLS1, HYOU1, HYPK, IAH1, IARS1, IARS2, IBA57, IBTK, ICA1L, ICAM1, ICAM2, ICAM3, ICAM5, ICE1, ICE2,
ICMT, ICOS, ID1, ID2, ID3, IDE, IDH1, IDH2, IDH3A, IDH3B, IDH3G, IDI1, IDNK, IDS, IDUA, IER2, IER3, IER3IP1, IER5, IER5L, IFFO1, IFFO2, IFI16, IFI27, IFI27L1,
IFI27L2, IFI30, IFI35, IFI44, IFI6, IFIH1, IFIT1, IFIT2, IFIT3, IFIT5, IFITM1, IFITM2, IFITM3, IFITM5, IFNA1, IFNA2, IFNAR1, IFNAR2, IFNGR1, IFNGR2, IFNLR1, IFRD1, IFRD2, IFT122, IFT140,
IFT172, IFT20, IFT22, IFT25, IFT27, IFT38, IFT43, IFT46, IFT52, IFT54, IFT56, IFT57, IFT70A, IFT70B, IFT74, IFT80, IFT81, IFT88, IFTAP, IGBP1, IGDCC3, IGDCC4, IGF1, IGF1R, IGF2,
IGF2BP1, IGF2BP2, IGF2BP3, IGF2R, IGFALS, IGFBP1, IGFBP3, IGFBP4, IGFL2, IGFLR1, IGHMBP2, IGHV1-24, IGHV1-3, IGHV2-70, IGHV3-23, IGHV3-73, IGHV7-81, IGKC, IGKV1-8, IGKV1D-43, IGKV1D-8, IGKV1OR2-108, IGKV2-24, IGKV2-28, IGKV2-30,
IGKV2D-24, IGKV2D-28, IGKV2D-30, IGKV3-11, IGKV3-20, IGKV4-1, IGKV5-2, IGKV6D-41, IGLC1, IGLC7, IGLJ1, IGLJ2, IGLJ3, IGLJ4, IGLJ5, IGLJ6, IGLJ7, IGLL5, IGLV1-36, IGLV1-40, IGLV1-44, IGLV1-47, IGLV1-51, IGLV10-54, IGLV11-55,
IGLV2-23, IGLV2-8, IGLV3-1, IGLV3-10, IGLV3-12, IGLV3-16, IGLV3-19, IGLV3-21, IGLV3-25, IGLV3-27, IGLV3-32, IGLV3-9, IGLV4-3, IGLV4-60, IGLV4-69, IGLV5-45, IGLV6-57, IGLV7-43, IGLV7-46, IGLV8-61, IGLV9-49, IGSF22, IGSF23, IGSF8, IGSF9B,
IHH, IK, IKBIP, IKBKB, IKBKE, IKBKG, IKZF1, IKZF2, IKZF3, IKZF4, IKZF5, IL10, IL10RA, IL10RB, IL12A, IL12B, IL12RB1, IL12RB2, IL13, IL13RA1, IL15, IL15RA, IL16, IL17C, IL17D,
IL17RA, IL17RB, IL17RC, IL17RD, IL17REL, IL18, IL18BP, IL18R1, IL18RAP, IL19, IL1B, IL1R1, IL1R2, IL1RAP, IL1RN, IL20, IL21, IL21R, IL22RA1, IL23A, IL27, IL27RA, IL2RA, IL2RB, IL2RG,
IL31, IL32, IL3RA, IL40, IL4I1, IL4R, IL5, IL5RA, IL6, IL6R, IL6ST, IL7, IL7R, ILDR1, ILDR2, ILF2, ILF3, ILK, ILKAP, ILRUN, IMMP1L, IMMP2L, IMMT, IMP3, IMP4,
IMPA1, IMPA2, IMPACT, IMPDH1, IMPDH2, IMPG1, INAFM1, INAFM2, INAVA, INCA1, INCENP, INF2, ING1, ING2, ING3, ING4, ING5, INHA, INHBA, INHBB, INHBE, INIP, INKA1, INKA2, INO80,
INO80B, INO80B-WBP1, INO80C, INO80D, INO80E, INPP1, INPP4A, INPP4B, INPP5A, INPP5B, INPP5D, INPP5E, INPP5F, INPP5J, INPP5K, INPPL1, INS, INS-IGF2, INSIG1, INSIG2, INSL6, INSM1, INSM2, INSR, INSRR,
INTS1, INTS10, INTS11, INTS12, INTS13, INTS14, INTS15, INTS2, INTS3, INTS4, INTS5, INTS6, INTS6L, INTS7, INTS8, INTS9, INTU, INVS, IP6K1, IP6K2, IPCEF1, IPMK, IPO11, IPO13, IPO4,
IPO5, IPO7, IPO8, IPO9, IPPK, IQANK1, IQCB1, IQCC, IQCE, IQCH, IQCK, IQCN, IQGAP1, IQGAP2, IQGAP3, IQSEC1, IQSEC2, IQSEC3, IQUB, IRAG2, IRAK1, IRAK1BP1, IRAK2, IRAK3, IRAK4,
IREB2, IRF1, IRF2, IRF2BP1, IRF2BP2, IRF2BPL, IRF3, IRF4, IRF5, IRF7, IRF8, IRF9, IRGQ, IRS1, IRS2, IRX2-DT, IRX3, IRX5, ISCA1, ISCA2, ISCU, ISG15, ISG20, ISG20L2, ISL2,
ISLR2, ISM1, ISM2, ISOC1, ISOC2, IST1, ISY1, ISYNA1, ITCH, ITFG1, ITFG2, ITGA1, ITGA2B, ITGA3, ITGA4, ITGA5, ITGA6, ITGA7, ITGA9, ITGAE, ITGAL, ITGAM, ITGAV, ITGAX, ITGB1,
ITGB1BP1, ITGB2, ITGB3, ITGB3BP, ITGB4, ITGB5, ITGB7, ITGB8, ITIH1, ITIH2, ITIH6, ITK, ITLN2, ITM2A, ITM2B, ITM2C, ITPA, ITPK1, ITPKA, ITPKB, ITPKC, ITPR1, ITPR2, ITPR3, ITPRID2,
ITPRIP, ITPRIPL1, ITSN1, ITSN2, IVD, IVNS1ABP, IWS1, IZUMO1, IZUMO4, JADE1, JADE2, JADE3, JAG1, JAG2, JAGN1, JAK1, JAK2, JAK3, JAKMIP2, JAM2, JAM3, JAML, JARID2, JAZF1, JCHAIN,
JDP2, JKAMP, JMJD1C, JMJD4, JMJD6, JMJD7, JMJD8, JMY, JOSD1, JOSD2, JPH2, JPH3, JPT1, JPT2, JRK, JRKL, JSRP1, JTB, JUN, JUNB, JUND, JUP, KAAG1, KALRN, KANK1,
KANK2, KANK3, KANK4, KANSL1, KANSL1L, KANSL2, KANSL3, KANTR, KARS1, KASH5, KAT14, KAT2A, KAT2B, KAT5, KAT6A, KAT6B, KAT7, KAT8, KATNA1, KATNAL1, KATNAL2, KATNB1, KATNBL1, KATNIP, KAZALD1,
KBTBD11, KBTBD2, KBTBD3, KBTBD4, KBTBD6, KBTBD7, KBTBD8, KCMF1, KCNA2, KCNA3, KCNAB1, KCNAB2, KCNAB3, KCNB1, KCNC1, KCNC3, KCNC4, KCND1, KCNE2, KCNG1, KCNG3, KCNH1, KCNH2, KCNH3, KCNH4,
KCNH6, KCNH7, KCNH8, KCNIP1, KCNIP2, KCNIP3, KCNJ1, KCNJ10, KCNJ11, KCNJ16, KCNJ2, KCNJ4, KCNJ6, KCNJ9, KCNK1, KCNK10, KCNK12, KCNK13, KCNK15, KCNK2, KCNK4, KCNK5, KCNK6, KCNK9, KCNMB2,
KCNMB3, KCNMB4, KCNN1, KCNN3, KCNN4, KCNQ1, KCNQ2, KCNQ3, KCNQ4, KCNQ5, KCNS2, KCNS3, KCNT1, KCP, KCTD1, KCTD10, KCTD11, KCTD12, KCTD13, KCTD14, KCTD15, KCTD16, KCTD17, KCTD18, KCTD19,
KCTD2, KCTD20, KCTD21, KCTD3, KCTD5, KCTD6, KCTD7, KCTD8, KCTD9, KDELR1, KDELR2, KDELR3, KDF1, KDM1A, KDM1B, KDM2A, KDM2B, KDM3A, KDM3B, KDM4A, KDM4B, KDM4C, KDM4D, KDM5A, KDM5B,
KDM5C, KDM5D, KDM6A, KDM6B, KDM7A, KDM8, KDSR, KEAP1, KEL, KGD4, KHDC1, KHDC4, KHDRBS1, KHDRBS2, KHDRBS3, KHK, KHNYN, KHSRP, KIAA0040, KIAA0232, KIAA0319, KIAA0319L, KIAA0513, KIAA0586, KIAA0753,
KIAA0825, KIAA0930, KIAA1143, KIAA1191, KIAA1217, KIAA1328, KIAA1549, KIAA1549L, KIAA1586, KIAA1614, KIAA1671, KIAA1958, KIAA2013, KICS2, KIDINS220, KIF11, KIF12, KIF13A, KIF13B, KIF14, KIF15, KIF16B, KIF17, KIF18A, KIF18B,
KIF1A, KIF1B, KIF1C, KIF20A, KIF20B, KIF21A, KIF21B, KIF22, KIF23, KIF26A, KIF26B, KIF27, KIF2A, KIF2C, KIF3A, KIF3B, KIF3C, KIF4A, KIF5A, KIF5B, KIF5C, KIF9, KIFAP3, KIFBP, KIFC1,
KIFC2, KIFC3, KIN, KIR3DX1, KIRREL1, KIRREL3, KISS1R, KITLG, KIZ, KL, KLB, KLC1, KLC2, KLC4, KLF10, KLF11, KLF13, KLF14, KLF15, KLF16, KLF2, KLF3, KLF4, KLF5, KLF6,
KLHDC1, KLHDC10, KLHDC2, KLHDC3, KLHDC4, KLHDC8A, KLHDC8B, KLHDC9, KLHL11, KLHL12, KLHL14, KLHL17, KLHL18, KLHL2, KLHL20, KLHL21, KLHL22, KLHL23, KLHL24, KLHL25, KLHL26, KLHL27, KLHL28, KLHL29, KLHL3,
KLHL32, KLHL35, KLHL36, KLHL38, KLHL41, KLHL42, KLHL5, KLHL6, KLHL7, KLHL8, KLHL9, KLK2, KLKB1, KLLN, KLRC2, KLRC4, KLRC4-KLRK1, KLRG1, KLRK1, KMO, KMT2A, KMT2B, KMT2C, KMT2D, KMT2E,
KMT5A, KMT5B, KMT5C, KNG1, KNL1, KNOP1, KNSTRN, KNTC1, KPNA1, KPNA2, KPNA3, KPNA4, KPNA5, KPNA6, KPNA7, KPNB1, KPTN, KRABD2, KRABD3, KRABD4, KRABD5, KRAS, KRCC1, KREMEN1, KREMEN2,
KRI1, KRIT1, KRR1, KRT10-AS1, KRT15, KRT18, KRT27, KRT7, KRT78, KRT8, KRT80, KRT85, KRTAP12-3, KRTAP16-1, KRTAP2-3, KRTAP2-4, KRTAP3-1, KRTAP4-5, KRTAP9-1, KRTCAP2, KRTCAP3, KRTDAP, KSR1, KSR2, KTI12,
KTN1, KXD1, KYAT1, KYAT3, KYNU, L1CAM, L2HGDH, L3HYPDH, L3MBTL1, L3MBTL2, L3MBTL3, LACC1, LACTB, LACTB2, LACTBL1, LAGE3, LAIR1, LAMA2, LAMA3, LAMA5, LAMB1, LAMB2, LAMC1, LAMC3, LAMP1,
LAMP2, LAMP3, LAMTOR1, LAMTOR2, LAMTOR3, LAMTOR4, LAMTOR5, LANCL2, LAP3, LAPTM4A, LAPTM4B, LAPTM5, LARGE1, LARGE2, LARP1, LARP1B, LARP4, LARP4B, LARP7, LARS1, LARS2, LAS1L, LASP1, LAT, LAT2,
LATS1, LATS2, LAX1, LBH, LBHD1, LBP, LBR, LBX1, LBX2, LCA5L, LCAT, LCK, LCLAT1, LCMT1, LCMT2, LCN10, LCN12, LCN15, LCN2, LCN6, LCN8, LCNL1, LCOR, LCORL, LCP1,
LCP2, LCTL, LDAF1, LDAH, LDB1, LDHA, LDHB, LDHC, LDHD, LDLR, LDLRAD3, LDLRAD4, LDLRAP1, LEAP2, LECT2, LEF1, LEFTY1, LEFTY2, LEKR1, LEMD2, LEMD3, LENG1, LENG8, LEO1, LEPR,
LEPROT, LEPROTL1, LETM1, LETM2, LETMD1, LFNG, LGALS1, LGALS12, LGALS2, LGALS4, LGALS8, LGALSL, LGI4, LGMN, LGR4, LGR5, LHB, LHFPL1, LHFPL2, LHFPL3, LHFPL4, LHFPL5, LHFPL6, LHPP, LHX1,
LHX3, LHX4, LHX6, LHX9, LIAS, LIAT1, LIF, LIFR, LIG1, LIG3, LIG4, LILRA1, LILRA2, LILRA4, LILRB1, LILRB2, LILRB4, LIM2, LIMA1, LIMCH1, LIMD1, LIMD2, LIME1, LIMK1, LIMK2,
LIMS1, LIMS2, LIN28A, LIN37, LIN52, LIN54, LIN7B, LIN7C, LIN9, LINC02694, LINC02898, LINC03040, LINGO1, LINS1, LIPA, LIPC, LIPE, LIPG, LIPT1, LIPT2, LITAF, LITAFD, LIX1, LIX1L, LKAAEAR1,
LLGL1, LLGL2, LLPH, LMAN1, LMAN2, LMAN2L, LMBR1, LMBR1L, LMBRD1, LMBRD2, LMCD1, LMF1, LMF2, LMLN, LMNA, LMNB1, LMNB2, LMNTD2, LMO2, LMO4, LMO7, LMO7DN, LMOD1, LMTK2, LMTK3,
LNP1, LNPEP, LNPK, LNX1, LNX2, LOC102723971, LOC102724560, LOC112694756, LOC441493, LOC645967, LOC730098, LONP1, LONP2, LONRF1, LONRF3, LOX, LOXHD1, LOXL2, LOXL3, LOXL4, LPAR2, LPAR5, LPAR6, LPCAT1, LPCAT3,
LPCAT4, LPGAT1, LPIN1, LPIN2, LPIN3, LPP, LPXN, LRAT, LRATD1, LRATD2, LRBA, LRCH1, LRCH3, LRCH4, LRFN2, LRFN4, LRFN5, LRG1, LRGUK, LRIF1, LRIG1, LRIG2, LRIG3, LRMDA, LRP1,
LRP10, LRP11, LRP12, LRP2, LRP2BP, LRP3, LRP4, LRP5L, LRP6, LRP8, LRPAP1, LRPPRC, LRR1, LRRC1, LRRC14, LRRC14B, LRRC15, LRRC20, LRRC23, LRRC24, LRRC25, LRRC26, LRRC27, LRRC28, LRRC32,
LRRC34, LRRC36, LRRC37A3, LRRC37B, LRRC3C, LRRC4, LRRC40, LRRC41, LRRC42, LRRC45, LRRC46, LRRC47, LRRC49, LRRC4C, LRRC56, LRRC57, LRRC58, LRRC59, LRRC61, LRRC63, LRRC7, LRRC71, LRRC73, LRRC74A, LRRC74B,
LRRC75A, LRRC75B, LRRC8A, LRRC8B, LRRC8C, LRRC8D, LRRC8E, LRRC9, LRRCC1, LRRD1, LRRFIP1, LRRFIP2, LRRIQ3, LRRK1, LRRK2, LRRN2, LRRTM3, LRSAM1, LRTOMT, LRWD1, LSAMP, LSG1, LSM1, LSM10, LSM11,
LSM12, LSM14A, LSM14B, LSM2, LSM3, LSM4, LSM5, LSM6, LSM7, LSM8, LSP1, LSR, LSS, LST1, LTA, LTA4H, LTAP1, LTB, LTB4R, LTBP1, LTBP2, LTBP3, LTBP4, LTBR, LTC4S,
LTK, LTN1, LTO1, LTV1, LUC7L, LUC7L2, LUC7L3, LURAP1, LUZP1, LXN, LY6E, LY6G5C, LY6K, LY75, LY86, LY9, LY96, LYAR, LYL1, LYN, LYNX1, LYPD5, LYPD6B, LYPLA1, LYPLA2,
LYPLAL1, LYRM1, LYRM2, LYRM4, LYRM7, LYRM9, LYSET, LYSMD1, LYSMD2, LYSMD3, LYSMD4, LYST, LYVE1, LYZ, LZIC, LZTFL1, LZTR1, LZTS1, LZTS2, LZTS3, M6PR, MAB21L1, MAB21L3, MACC1, MACF1,
MACIR, MACO1, MACROD1, MACROD2, MACROH2A1, MAD1L1, MAD2L1, MAD2L1BP, MAD2L2, MADCAM1, MADD, MAEA, MAEL, MAF, MAF1, MAFA, MAFB, MAFF, MAFG, MAFK, MAG, MAGED1, MAGED2, MAGEF1, MAGEH1,
MAGI2, MAGI3, MAGIX, MAGOH, MAGOHB, MAGT1, MAIP1, MAJIN, MAK, MAK16, MAL2, MALL, MALSU1, MALT1, MAMDC2, MAMDC4, MAML1, MAML2, MAML3, MAMSTR, MAN1A1, MAN1A2, MAN1B1, MAN1C1, MAN2A1,
MAN2A2, MAN2B1, MAN2B2, MAN2C1, MANBA, MANBAL, MANEA, MANEAL, MANF, MANSC1, MAOA, MAOB, MAP1A, MAP1LC3A, MAP1LC3B, MAP1LC3B2, MAP1S, MAP2, MAP2K1, MAP2K2, MAP2K3, MAP2K4, MAP2K5, MAP2K6, MAP2K7,
MAP3K1, MAP3K10, MAP3K11, MAP3K12, MAP3K13, MAP3K14, MAP3K15, MAP3K2, MAP3K20, MAP3K21, MAP3K3, MAP3K4, MAP3K5, MAP3K6, MAP3K7, MAP3K7CL, MAP3K8, MAP3K9, MAP4, MAP4K1, MAP4K2, MAP4K3, MAP4K4, MAP4K5, MAP6D1,
MAP7, MAP7D1, MAP7D3, MAP9, MAPDA, MAPK1, MAPK10, MAPK11, MAPK12, MAPK13, MAPK14, MAPK1IP1L, MAPK3, MAPK6, MAPK7, MAPK8, MAPK8IP1, MAPK8IP2, MAPK8IP3, MAPK9, MAPKAP1, MAPKAPK2, MAPKAPK3, MAPKAPK5, MAPKBP1,
MAPRE1, MAPRE2, MAPRE3, MAPT, MARCHF1, MARCHF2, MARCHF3, MARCHF4, MARCHF5, MARCHF6, MARCHF7, MARCHF8, MARCHF9, MARCKS, MARCKSL1, MARF1, MARK1, MARK2, MARK3, MARK4, MARS1, MARS2, MAS1L, MASP1, MASP2,
MAST1, MAST2, MAST4, MASTL, MAT1A, MAT2A, MAT2B, MATCAP1, MATCAP2, MATK, MATN1, MATN3, MATR3, MAU2, MAVS, MAX, MAZ, MB21D2, MBD1, MBD2, MBD3, MBD3L1, MBD4, MBD5, MBD6,
MBIP, MBL2, MBLAC1, MBLAC2, MBNL1, MBNL2, MBNL3, MBOAT1, MBOAT7, MBP, MBTD1, MBTPS1, MBTPS2, MC1R, MC4R, MC5R, MCAM, MCAT, MCCC1, MCCC2, MCEE, MCF2L, MCF2L2, MCFD2, MCIDAS,
MCL1, MCM10, MCM2, MCM3, MCM3AP, MCM4, MCM5, MCM6, MCM7, MCM8, MCM9, MCMBP, MCMDC2, MCOLN1, MCOLN2, MCOLN3, MCPH1, MCRIP1, MCRIP2, MCRS1, MCTP2, MCTS1, MCU, MCUB, MCUR1,
MDC1, MDFIC, MDGA1, MDH1, MDH1B, MDH2, MDK, MDM2, MDM4, MDN1, MDP1, MDS2, ME2, MEA1, MEAF6, MEAK7, MECOM, MECP2, MECR, MED1, MED10, MED11, MED12, MED12L, MED13,
MED13L, MED14, MED15, MED16, MED17, MED18, MED19, MED20, MED21, MED22, MED23, MED24, MED25, MED26, MED27, MED28, MED29, MED30, MED31, MED4, MED6, MED7, MED8, MED9, MEF2A,
MEF2B, MEF2C, MEF2D, MEGF6, MEGF8, MEGF9, MEIG1, MEIS1, MEIS2, MELK, MELTF, MEMO1, MEN1, MEOX2, MEP1A, MEPCE, MERTK, MESD, MESP1, MEST, MET, METAP1, METAP1D, METAP2, METRN,
METRNL, METTL1, METTL13, METTL14, METTL15, METTL16, METTL17, METTL18, METTL21A, METTL22, METTL23, METTL25, METTL25B, METTL26, METTL27, METTL2A, METTL2B, METTL3, METTL4, METTL5, METTL6, METTL8, METTL9, MEX3A, MEX3B,
MEX3C, MEX3D, MFAP1, MFAP2, MFAP3, MFAP3L, MFF, MFGE8, MFHAS1, MFN1, MFN2, MFNG, MFSD1, MFSD11, MFSD12, MFSD2A, MFSD6, MFSD8, MGA, MGAT1, MGAT2, MGAT3, MGAT4A, MGAT4B, MGAT5,
MGAT5B, MGLL, MGME1, MGMT, MGP, MGRN1, MGST2, MGST3, MIA2, MIA3, MIB1, MIB2, MICAL1, MICAL2, MICAL3, MICALL1, MICALL2, MICB, MICOS10, MICOS10-NBL1, MICOS13, MICU1, MICU2, MICU3, MID1IP1,
MIDEAS, MIDN, MIEF1, MIEF2, MIEN1, MIER1, MIER2, MIER3, MIF, MIF4GD, MIGA1, MIGA2, MIIP, MILR1, MIMS1, MIMS2, MINDY1, MINDY2, MINDY3, MINDY4, MINK1, MINPP1, MIOS, MIOX, MIP,
MIPEP, MIR1915HG, MIS12, MIS18A, MIS18BP1, MISFA, MISO1, MISP, MISP3, MITD1, MITF, MIX23, MIXL1, MKI67, MKKS, MKLN1, MKNK1, MKNK2, MKRN1, MKRN2, MKRN2OS, MKRN3, MKS1, MKX, MLC1,
MLEC, MLF1, MLF2, MLH1, MLH3, MLIP, MLKL, MLLT1, MLLT10, MLLT3, MLLT6, MLPH, MLST8, MLX, MLXIP, MLXIPL, MLYCD, MMAB, MMACHC, MMADHC, MMD, MME, MMP11, MMP15, MMP17,
MMP2, MMP23B, MMP24, MMP24OS, MMP25, MMP28, MMP7, MMRN1, MMRN2, MMS19, MMS22L, MMUT, MN1, MNAT1, MND1, MNMIP1, MNS1, MNT, MNX1, MOAP1, MOB1A, MOB1B, MOB3A, MOB3B, MOB3C,
MOB4, MOCOS, MOCS2, MOCS3, MOGAT3, MOGS, MOK, MON1A, MON1B, MON2, MORC2, MORC3, MORC4, MORF4L1, MORF4L2, MORN1, MORN2, MORN3, MORN4, MORN5, MOSMO, MOSPD1, MOSPD2, MOSPD3, MOV10,
MOV10L1, MOXD1, MPC1, MPC2, MPDU1, MPEG1, MPG, MPHOSPH10, MPHOSPH6, MPHOSPH8, MPHOSPH9, MPI, MPLKIP, MPND, MPP1, MPP2, MPP7, MPPE1, MPRIP, MPST, MPV17, MPV17L, MPV17L2, MPZ, MPZL1,
MPZL3, MRAP, MRAS, MRC2, MRE11, MRFAP1, MRFAP1L1, MRGBP, MRGPRG, MRI1, MRLN, MRM1, MRM2, MRM3, MRNIP, MRO, MROH1, MROH2A, MROH5, MROH6, MROH7, MROH8, MRPL1, MRPL10, MRPL11,
MRPL12, MRPL13, MRPL14, MRPL15, MRPL16, MRPL17, MRPL18, MRPL19, MRPL2, MRPL20, MRPL21, MRPL22, MRPL24, MRPL27, MRPL28, MRPL3, MRPL30, MRPL32, MRPL33, MRPL34, MRPL35, MRPL36, MRPL37, MRPL38, MRPL39,
MRPL4, MRPL40, MRPL41, MRPL42, MRPL43, MRPL44, MRPL45, MRPL46, MRPL47, MRPL48, MRPL49, MRPL50, MRPL51, MRPL52, MRPL53, MRPL54, MRPL55, MRPL57, MRPL58, MRPL9, MRPS10, MRPS11, MRPS12, MRPS14, MRPS15,
MRPS16, MRPS17, MRPS18A, MRPS18B, MRPS18C, MRPS2, MRPS21, MRPS22, MRPS23, MRPS24, MRPS25, MRPS26, MRPS27, MRPS28, MRPS30, MRPS31, MRPS33, MRPS34, MRPS35, MRPS5, MRPS6, MRPS7, MRPS9, MRRF, MRS2
